Organism: Homo sapiens
Source: ChEA3 tissue library, liver
Content: genes co-expressed with the factor in samples of this tissue

Co-expressed genes (300):
SPATA31E2P, DUX4L18, GRXCR1, AC144838.2, OR4A19P, BX072566.1, FMO11P, OR51D1, UBDP1, OR5T3, PRR20C, OR10R1P, RP11-633G11.1, CH17-223I5.1, HCFC2P1, AGGF1P4, RP11-154D9.1, PPP1R26P4, MYCLP2, RP11-483E23.9, AE000660.21, AC062022.1, OR51P1P, KRTAP13-1, SLC17A6,
ZNF705G, VN1R4, RPA2P1, RP11-61D1.3, MTCYBP17, RP11-32B5.5, OR4A15, IGLV3-7, GS1-115M3.4, PRR20A, PRR20B, PRR20D, PRR20E, RP11-510P12.1, PGBD4P4, RP11-358N4.5, GARIN3, RESP18, BECN1P2, RABEPKP1, RP11-436P7.2, OR4G1P, RP11-90K18.1, PHB2P1, HSFY1P1,
RP4-551E13.2, XXBAC-BPG13B8.11, OR10U1P, RP11-317O24.3, RP11-468N14.12, REXO1L6P, MTND1P31, DEFB104B, OR4F15, OR2J2, AC091813.2, KRTAP4-2, GAPDHP56, OR5M13P, DDX18P6, ZNF519P3, ZNF72BP, CTD-3233P19.7, IGKV3OR2-5, OR8J2, RP11-140I16.2, SUN5, UBFD1P1, OR5D16, OR10T2,
OR8K5, DUX4L45, RP1-215K18.4, RP11-566F5.2, RP11-89M20.1, OR5D17P, RBPJP7, RP11-317P15.6, TMCO5A, PHB1P17, OR6K5P, OR5M1, MAGEA13P, CH507-9B2.2, SERPINA15P, DUX4L26, OR5L1, CST13P, RP4-552O12.1, IGHV3-57, KRTAP24-1, RP11-232D9.4, RP5-905H7.6, RP11-118M12.1, OR2AD1P,
DEFA11P, BRD7P6, FAM90A6P, FAM47B, RP11-432M8.5, GS1-54N10.1, OR51S1, OR1E1, FRG2DP, DUX4L17, CCL23, KRTAP12-1, OR10C1, CPXCR1, RP11-50O21.1, RPL32P35, RP11-191H23.1, DUXAP3, AC079355.1, LPCAT2BP, RP11-205M3.1, CH507-254M2.6, USP17L22, UBQLN1P1, RP11-111A24.1,
RP11-659P15.2, XXYAC-YR12DB5.1, MTCYBP8, RP11-326L9.2, OR10G5P, OR5AP1P, GS1-466O4.5, MTND6P14, OR5W1P, SLC20A1P1, IGHVII-49-1, RP11-321E2.2, DUX4L34, RP11-267C16.2, RP11-379K17.2, OR4K17, IRX1P1, XAGE3, OPN1MW, OR4A9P, PGBD4P5, OR14C36, DUX4L19, GARS1P1, OR5AQ1P,
CT476828.21, CT476828.5, EIF5P2, RP11-638D14.1, OR8G1, RP11-856M7.8, OR4C16, KRTAP3-3, COX6A2, ELL2P3, SPAG11A, BSNDP1, RP11-1E11.2, AC073464.6, DPP3P1, RP11-378I6.3, AC171558.1, OR51A2, ROCK1P1, PABPC1P8, SYCE3, RP11-1109M24.15, MTHFD2P4, AC009091.1, GNG10P1,
FOXN3P1, RP11-291O7.1, ASS1P2, RP11-497J7.4, KRTAP4-8, RP11-684B20.1, ACTR3BP5, RP11-411B6.6, RP11-249L12.1, OR6K2, ADGRG4, RP11-287F9.1, RAC1P1, OR7K1P, OR4H6P, RP11-1396O13.13, ATP5PF, ZNF341, OR51A7, GAPDHP50, HMGB3P26, NEUROD4, SHD, CTD-2022H16.1, OR9G4,
DDX6P1, RP11-574M7.1, GRIN2B, OR10AA1P, OR7C2, TRIM51FP, RBM22P1, RCBTB2P1, AC104698.2, AC103563.6, GPN3P1, CT476828.20, RP11-166J5.1, RP11-651H2.1, OR5H4P, OR2Q1P, EXOSC3P2, OR4T1P, DNAJC19P4, OR4A4P, NOS2P1, RP11-572H4.1, OR10J2P, RPS7P9, PLCXD2,
AC009299.4, DNMT3L, ZNF804B, RP4-560B9.5, RP11-736K12.1, RP4-736I12.1, RP11-111A24.2, AP000949.1, NDUFA5P9, RP5-925F19.1, RP11-19H6.1, RP11-231P20.2, RP11-420O16.2, CDC27P3, ALDH7A1P3, OR52L1, CTD-2355J17.2, ATP5ME, KIF2B, CT47A7, GAPDHP26, OR2T1, LRRC30, RP11-528A4.3, OR2B3,
ATP2B3, CTA-369K23.1, RP11-265D19.7, IFNA7, AC008746.10, C11orf40, COMMD1, OR11J2P, KCNK18, RP11-500M10.1, MIPEPP2, NDUFB2, RP11-810K23.9, MTND2P25, RP11-589F4.2, PRPF38AP1, RP11-1324A7.2, RP11-432M8.14, FMC1, RP11-107P7.6, THRAP3P1, RBM11P1, APOA2, MTCO1P23, OR5H1,
RP11-347C12.12, OR9A2, RP11-321E2.7, RP11-178C3.1, RP11-290L1.6, CTD-2533K21.3, CTD-2501O3.2, AC019185.3, RP11-498M14.1, UQCC5, PET100, OR2P1P, MRPS18C, KRTAP10-13P, CTD-2555K7.3, RP11-136B18.1, RP11-395E19.4, OR51F5P, RP11-26C10.1, RP11-752P2.1, SPMIP6, DHRS7C, UQCRQ, USP17L11, CTD-2651C21.3

Transcription factor: NOBOX (NOBOX oogenesis homeobox)
